Organism: Mus musculus
Source: TargetScan Mouse
Method: predicted from conserved seed matches in 3' UTRs; 8mer sites are usually the strongest, then 7mer-m8 and 7mer-A1

Predicted targets whose best site is 7mer-1a (122):
Kremen1, 1110032F04Rik, Rap2b, Cyld, Hmgb1, Wdr82, Ttc14, Cacng4, Xpo1, Mylk4, Eef1a1, Lats1, Mme, Ndrg4, Cux1, Nab1, Ssbp2, Armcx4, Dlg4, Zfp281, Pten, Acsl3, Naa25, Rbm4, Tenm4,
Ascc2, Necab1, Cerk, Snx27, Rprd2, Hp1bp3, Fbxl3, Bcorl1, Pip4k2b, Slc30a7, Lpp, Bag4, Uvrag, Fip1l1, Hnrnpa2b1, Tef, Ssx2ip, Pdap1, Calm3, Csk, Frk, Srpk1, Tmem33, Rab18, Jak2,
Ddi2, Arap2, Drc8, Mmp16, Yaf2, Hnrnpll, Kmt5b, Slc23a2, Ksr2, Lrrc4c, Mrpl14, Ubap1, Pik3c2b, Tra2b, Plekhf2, Casz1, Yipf5, Rasgef1a, Scyl2, Arfgap3, Frrs1l, Rnf150, Trmt9b, Sestd1, 1700066M21Rik,
Vps26b, Naa40, Eef2kmt, Arfip1, Vldlr, Bloc1s5, Slc39a5, Arhgap5, Sptssa, Krit1, Nkapl, Bpnt2, Mrtfb, Sp4, Hnrnpa3, Gm21992, Chd7, Ypel2, Bahd1, Dnaja3, Glg1, Phlpp2, Usp2, Gca, Surf4,
Slc41a1, Slc36a1, Col1a1, Ndfip1, Plekhg1, Fam3c, Col8a1, Diaph2, Tmem167b, Tkt, Ikzf4, Gse1, Phf20l1, Abcb11, Tgfbr3, Rsbn1l, Gtf3c2, Sugt1, Sike1, Ube2v2, Krr1, Nrip1

Predicted targets whose best site is 7mer-m8 (87):
Aatk Abhd15 Ankrd12 Arid5b Atp1a2 Bclaf1 Brms1l Btf3l4 Caln1 Calu Camk2g Caprin1 Cbx4 Ccdc116 Cdc25a Cdk12 Cdkn3 Cnot6 Cox5a Csnk1a1 Dnajb1 Endod1 Epn1 Fam222b Fbxl17
Fbxo38 Fgfrl1 Furin Fzd7 Gramd4 Gucy2g Helz Hinfp Hnrnpm Kctd2 Kdm6a Kidins220 Kpna4 Lef1 Lrch3 Lrp12 Lrrc20 Map3k1 Mapre1 Mios Mycbp2 Mycn Nav3 Nnmt Nova2
Nr4a2 Ntn3 Orc5 Pbx1 Pcdh17 Plcb4 Pptc7 Prdm11 Prpf38b Prpf4b Psd4 Ptbp2 Qars1 R3hdm2 Rasal2 Rpap1 Scn1a Scn2a Set Sh3bp5l Shoc2 Shroom3 Siah2 Srrm1 Stat3
Susd6 Syncrip Syt7 Tnpo1 Trafd1 Trim33 Trim37 Ube2b Ugt8a Veph1 Zbtb34 Zc3h12d

Predicted targets whose best site is 8mer (129):
Slc60a1, Card6, Pcmtd1, Hook3, Prex1, Nde1, Axin2, Prrx1, Ctcfl, Sdc2, Ugt1a2, Ugt1a6b, Mapda, C1qtnf7, Aamdc, Met, Coa3, 3830408C21Rik, Msl2, Pou6f1, Mdm4, Rer1, Cibar1, Spata18, Csnk2a1,
Nrf1, Tchh, Strn, Ctdspl, Extl3, Plcb1, Calcrl, Ugt1a5, Gcc2, Myf6, Tlnrd1, Xiap, Ppp4r3a, Dcp2, Celf2, Kctd16, Scn7a, Ugt1a7c, Sipa1l1, Hoxc10, Slc30a10, Neto1, Gins1, Ubxn2a, Esco1,
Anks1b, Kat7, Scrg1, D5Ertd579e, Glis2, Chrm1, Gpr173, Lrrc58, Tanc1, Ccsap, Pcdh8, Pi4k2a, Rc3h2, Il12rb1, Rexo1, Ugt1a1, Eps15, Slf2, Agtpbp1, Slc34a1, Asf1a, Enoph1, Fli1, Zfp644, Foxp1,
Gcsam, Zfp354c, Sox2, Hecw2, Chrdl1, Galnt16, Dock8, Nsd1, Rims1, Myog, Tie1, Zkscan8, Strip2, Srsf3-ps, Gria1, Lbh, Nanos1, Sptbn1, Bard1, Ugt1a8, Crp, Ssr3, Rab30, Btg3, Sytl5,
Ugt1a10, Ctdspl2, Msl3, Hmox2, Cd40, Tram2, Adnp2, Ndst1, Srsf3, Celf1, Nhej1, Nudt11, Fbxl14, Sqor, Ugt1a9, Tgs1, Ubfd1, Acvr1b, Rnf146, Cadm2, Rad50, Trip4, Neurod1, Pld5, Ugt1a6a,
Hadh, Eef2k, Svbp, Ube2w

microRNA family: miR-290a-5p/292a-5p
